Organism: Canis lupus familiaris
Source: Gene Ontology annotations
Aspect: biological process
Evidence codes: IBA biological aspect of ancestor; IEA electronic annotation

Genes annotated directly (1):
- AASDH (aminoadipate-semialdehyde dehydrogenase): involved in, IBA; IEA

GO term: amino acid activation for nonribosomal peptide biosynthetic process
Activation of an amino acid for incorporation into a peptide by a nonribosomal process.
Identifier: GO:0043041
Parent terms: is a amino acid activation; part of nonribosomal peptide biosynthetic process
